Organism: Homo sapiens
Source: Enrichr library Jensen DISEASES
Set type: genes associated with a disease
Resource: http://diseases.jensenlab.org/

Genes (454):
A1CF ABCA12 ABCA3 ABCA4 ABCA6 ABCB5 ABCC11 ABCC6 ABCC9 ADAM18 ADAM28 ADAM29 ADAM7 ADAMDEC1 ADAMTS10 ADAMTS18 ADAMTS20 ADAMTS6 ADAMTS7 ADAMTSL3 ADCY1 ADCY10 ADCY8 ADGRB3 ADGRG4
ADGRL2 ADGRV1 AHNAK AKAP6 AKT1 ALB ALK ALPK2 ANGPT1 ANK2 ANK3 ANO4 AOX1 APC APOB ARHGAP29 ARID1A ARID2 ARSF ASH1L ASTN1 ASTN2 ATM ATP13A4 ATP13A5
ATP1A3 ATP8A1 ATP8B4 ATRNL1 ATXN1 AXL BIRC6 BRAF BRDT BRINP1 BRINP2 BRINP3 C1S C3 C6 C8A C8B C9 CACNA1D CACNA1F CACNA1S CACNG3 CADM2 CADPS CARD11
CASR CATSPERB CCDC141 CCDC60 CD163 CD163L1 CD1B CD1C CDH10 CDH18 CDH6 CDH7 CDH8 CDH9 CDKN2A CELSR3 CEMIP CENPF CFAP43 CFH CFTR CGNL1 CHD6 CHGB CHL1
CHRM3 CLSTN2 CNTN4 CNTNAP2 COL11A1 COL14A1 COL15A1 COL19A1 COL22A1 COL2A1 COL3A1 COL4A5 COL4A6 COL5A1 COL5A2 COL5A3 COL6A3 COL7A1 COL9A1 CORIN CPA3 CPED1 CPLANE1 CR2 CRB1
CREBBP CSMD2 CSMD3 CTNNA3 CTNNB1 CUBN CWH43 CYLC2 CYLD CYP2C18 CYP2C9 DCAF8L1 DCC DCHS2 DGKI DMD DMXL2 DNAH2 DNAH3 DNAH5 DNAH8 DNAH9 DNER DNMBP DOCK2
DPYD DSC1 DSC3 DSG1 DSG3 DSG4 DSP DYSF EFCAB6 EGFR EIF2S2 ENPEP EPHA3 EPHB2 EPHB6 ERBB4 ERICH3 EVPL F13B FAM135B FAM13C FAT4 FBN2 FBN3 FCGBP
FGFR3 FILIP1 FLG FLG2 FLNB FLT1 FLT3 FMN2 FREM2 FSTL5 FYB2 GALNT14 GIMAP8 GLRB GNA11 GNAQ GRIA1 GRID2 GRIK2 GRIN2A GRIN2B GRIN3A GRM3 GRM7 GRM8
HCRTR2 HEATR4 HECW2 HGF HMCN1 HYDIN IGSF1 IL36B ISX ITGBL1 JAKMIP2 KALRN KANK4 KCNB2 KCNH5 KCNH6 KCNH7 KCNQ3 KCNQ5 KCNT2 KCTD16 KDR KHDRBS2 KIAA1217 KIF2B
KIT KL KMT2C KRT5 L1TD1 LAMA1 LAMA2 LAMB4 LCT LHCGR LIFR LOXHD1 LRP1B LRP2 LRRC4C LRRC7 LRRK2 MACF1 MAGEC1 MAGI1 MAGI2 MAP2K1 MARCO MCF2 MECOM
MED13L MMP8 MORC1 MOV10L1 MSR1 MTMR7 MUC17 MXRA5 MYBPC1 MYCBP2 MYH1 MYH11 MYH2 MYH4 MYH6 MYH7 MYH8 MYLK MYOCD MYOM2 NALCN NAV2 NCKAP1L NDST4 NEBL
NELL1 NETO1 NEXMIF NF1 NFASC NLRP12 NLRP13 NLRP2 NLRP3 NLRP4 NLRP8 NLRP9 NOTCH1 NOTCH2 NPAP1 NPHS1 NPSR1 NRAS NRG3 ODAD2 OR2G3 OR4A15 OR4K14 OSMR OTOF
PAH PAK5 PAPPA PCDH15 PCDH18 PCDHA1 PCDHA10 PCDHA13 PCDHA5 PCDHA7 PCDHA8 PCDHAC2 PCDHB1 PDE1C PDGFRA PEG3 PHKA1 PHLDB2 PKD1L1 PKHD1 PLA2R1 PLCB1 PLCH1 PLCL2 PLCZ1
PLEKHH2 PPP6C PREX2 PRG4 PTCH1 PTEN PTK2B PTPRC PTPRD PTPRH PTPRK PTPRN PTPRO PTPRS PZP RAC1 RASGRF2 RELN RFX6 RGS7 RGSL1 RNF17 ROS1 RP1 RYR1
SACK1B SAGE1 SALL1 SCN10A SCN11A SCN1A SCN2A SCN3A SEMA3E SERPINA10 SEZ6L SI SIGLEC12 SLC15A2 SLC16A9 SLC22A25 SLC45A2 SLC4A8 SLC6A5 SLC8A3 SLC9A4 SLC9C2 SLCO1B3 SLIT2 SLIT3
SMO SNCAIP SNX31 SORCS3 SORL1 SPAG17 SPATA16 SPATA18 SPEN SPHKAP SPTB SRGAP3 ST18 STAB2 STAC STK31 SULT1C3 SYNE1 SYNPO2 SYT10 SYT4 TACC2 TBX15 TCF4 TDRD1
TDRD5 TECTA TEK TENM1 TEX14 TG TGM3 THEMIS TIE1 TINAG TLR4 TMEM132B TMEM132D TNC TNR TNS4 TP53 TP63 TPO TPTE TRERF1 TRIM58 TRIOBP TRPM3 TRPM6
TRRAP TTN TUBA3C TUBB3 TYR UBAC2 UBR4 UNC79 USH1C USH2A USP29 VCAN VPS13A VPS13B VPS13C VPS13D VWF WDR49 WNK3 XDH XIRP2 ZEB1 ZFHX3 ZNF385D ZNF536
ZNF560 ZNF804A ZNF831 ZSWIM2

Set: Skin cancer
